actin polymerization-dependent cell motility
Homo sapiens, miEAA, miRPathDB GO Biological process mature

microRNAs (1):
- hsa-miR-516a-3p
